Organism: Homo sapiens
Source: miEAA, miRTarBase mature

microRNAs (34):
- hsa-miR-1179
- hsa-miR-127-5p
- hsa-miR-191-5p
- hsa-miR-192-5p
- hsa-miR-21-5p
- hsa-miR-215-5p
- hsa-miR-25-5p
- hsa-miR-3160-3p
- hsa-miR-3674
- hsa-miR-383-3p
- hsa-miR-3929
- hsa-miR-4327
- hsa-miR-4478
- hsa-miR-4487
- hsa-miR-4524b-3p
- hsa-miR-455-3p
- hsa-miR-4649-3p
- hsa-miR-4695-5p
- hsa-miR-4722-5p
- hsa-miR-4786-3p
- hsa-miR-485-5p
- hsa-miR-558
- hsa-miR-633
- hsa-miR-6499-3p
- hsa-miR-6516-5p
- hsa-miR-665
- hsa-miR-6746-5p
- hsa-miR-6771-5p
- hsa-miR-6840-3p
- hsa-miR-6884-5p
- hsa-miR-7160-5p
- hsa-miR-7843-3p
- hsa-miR-7977
- hsa-miR-802

microRNA set: KNL1
